Organism: Homo sapiens
Source: Enrichr library HuBMAP ASCTplusB augmented 2022
Set type: marker genes of a cell type
Resource: https://hubmapconsortium.github.io/ccf-asct-reporter/

Genes (103):
MXRA5, CCN2, TM4SF1, KCNMA1, COL14A1, LIMCH1, VSIG4, RARRES2, PTPRH, KIRREL1, PLVAP, COL12A1, CDH5, EFEMP1, NES, EGFR, NPY1R, GUCY1A2, COL4A1, TMEM37, SLCO2B1, ITGA8, FGD5, TMTC1, SOX17,
TM4SF18, ADAMTS5, SRPX2, LAMB2, CD163L1, ID4, SLIT2, ADGRF5, AIF1L, CXCL12, YAP1, ALPL, CAVIN2, NR2F2, EDNRB, LIFR, NTN4, RNASE1, THBD, CACNA2D1, RASL12, OLFML2B, HSPB8, LYVE1, AOX1,
VWF, TEK, CCM2L, NKX2-3, CCL14, SHANK3, AC255361.1, C7, ROBO4, IGF2, DAAM2, COL4A2, BGN, SDC2, GJA5, C1QA, C1QB, CLEC14A, MRGPRF, PCDH17, THBS2, PROX1, ANO2, PDPN, TSPAN12,
HEPH, STAB2, PDE2A, KCNIP1, SVEP1, SPARCL1, COL3A1, LMOD1, ACKR1, SLC7A2, SERPINA5, SEMA3F, P3H2, ADGRL4, CALD1, SEMA3D, APLNR, TLX1, CD5L, ALDH1A1, AMOTL2, IL34, SPIC, SELENOP, S100A16,
C1QC, PECAM1, TCIM

Gene set: Endothelial Cell Of Lymphatic vessel - Spleen
